Gene list: negative regulation of androgen receptor signaling pathway
Species: Homo sapiens
Database: Harmonizome dataset GO Biological Process Annotations
Description: Any process that decreases the rate, frequency, or extent of the androgen receptor signaling pathway. (Gene Ontology, GO_0060766)
Link: http://amigo.geneontology.org/amigo/term/GO:0060766
Set type: biological process
Association: gene-biological process associations from curated gene annotations
Measurement: association by literature curation

Genes (14):
DAB2 ESR2 FOXH1 FOXP1 HDAC1 HEYL IGF1 NODAL PHB1 PIAS2 SFRP1 SIRT1 SMARCA4 TCF21
